microRNA set: MAGEF1
Species: Homo sapiens
Database: miEAA, NPInter mature

microRNAs (2):
hsa-miR-361-3p hsa-miR-615-3p
